# PMC3766266-1476-4598-12-70-S2.xlsx-Wang 34 up-Gene ID

Organism: Homo sapiens
Source: Enrichr library Rummagene signatures
Set type: gene sets mined from supplementary tables of open-access papers
Resource: https://rummagene.com/

Labelled up (981):
MPPE1, TNFSF12-TNFSF13, CAMTA1, DLC1, CSTA, SPOCK2, SLC2A3, PTPRN, EPS15, SAMHD1, MED8, DAPK1, EGR2, KLF4, NTRK1, SAMD4A, TNFRSF1A, ENG, KCND3, TUBA4A, SLC1A3, STAT3, HES1, SLA, SH2B3,
TGFB1, CXCL12, DNMBP, BTD, SEMA3C, ARHGAP1, PTPRM, MPZ, ADH1C, COL15A1, GCH1, KIFC3, VIM, KCTD7, ROM1, AHNAK2, SORBS3, BLVRB, RSRP1, PRKCB, SERPINA1, ANXA2P2, LAMA2, IFI30, C7,
CCDC28A, CD302, OAZ1, RIN2, MIA, MAN2A1, PPT1, SELENOW, TPP1, CRIP2, RPS6KA4, GORASP1, CCN2, PLEKHB2, SGCE, CHPF, ARHGAP12, SLC38A6, CXCL2, ANXA4, IL1RN, IL1R1, CFH, CCND2, CD151,
MYO5A, GMFG, LTBP2, PLAT, RCAN1, JADE2, VEGFC, ATP6V0C, TDRD7, HBEGF, CTSD, VPS13D, RIT2, MBD2, SERPINE2, CCPG1, STX7, CASP9, NCALD, NCSTN, NEK7, NPC2, ANG, MBOAT7, FCGR2B,
JAK1, LRRC32, ENTPD1, PDE4B, IQGAP2, ABCC3, SPP1, CYB5R1, LMO2, KRT17, MID1, IFI27L1, SFRP1, MAP1LC3B2, CAMTA2, HSPB1, DISC1, SLC9A1, STX3, ITGB4, SASH1, CD81, ATP6V0E1, RABGAP1L, N4BP2L1,
CD46, NUPR1, SERINC3, CRYZ, PTPN22, PLK3, SRGN, LILRB2, GUCA1ANB-GUCA1A, BIRC3, RNF11, SLCO2A1, XYLT1, NRG1, GPR183, GAS2L1, EMP2, MALL, PMP22, CASP4, IFNGR1, MICAL2, NBL1, RXRA, ALOX5AP,
SPART, GPSM3, CAP2, CSRP1, SOX10, PBXIP1, FCGR3A, ZEB2, NRXN3, MICA, MYO1F, IQCK, TCF7L2, DUSP5, PRKCD, JCHAIN, PTPRE, ARF3, SYT2, CRYBG3, ATP6V0B, TFPI2, IRF7, OSTF1, AHR,
TIMP1, FLOT1, CD74, STXBP3, PRUNE2, GBP2, SOD3, EDNRA, CX3CL1, CD63, GBP3, ECE1, RGS1, ADARB1, ACYP2, C1S, CAPZB, LPXN, GLS, SERPINB6, SLC7A8, LTBP1, DENND2B, ISG15, HIVEP2,
EVI2B, QPCT, GBP1, CASP5, MAP2K1, JUNB, SYT5, CAST, GNG11, STBD1, HMGCL, STC1, ATP6V1E1, PLPP3, NR4A1, IFIT1B, HTATIP2, SRPX, PPP2R1B, ATP2B4, FRY, OAS1, WDTC1, CTSH, ADCY3,
RIPOR2, TBXAS1, CD68, NPTX1, CPQ, ABLIM3, TFE3, TFAP2A, VCL, HLA-DRB4, LGALS9C, PPP3CC, CAMK1G, ANXA1, NCF4, PINK1, ATP6V1B2, EPS8, CALCR, HIVEP1, ITGAV, PSMB10, KLF9, IGFBP5, AIF1,
PDLIM5, CRYAB, PHLDA2, TTC39A, SYK, KCNAB2, HIPK3, ITGA6, NOTCH4, CBX7, RAP1A, HABP4, PROC, ECM2, KCTD12, B2M, OPTN, CD14, TRAK2, RIN1, IGFBP6, FBXO9, CAPG, MNDA, FMO3,
FGL2, BCL2L2, FOSL2, SASH3, FOSB, PLOD3, KANK3, NQO2, BSCL2, SLC16A3, PLOD1, LIPA, MAN2A2, CD1D, NADK, JAG1, FOXO1, CAPN2, UPP1, IFI27L2, PIGB, SIK1, KIAA0319, ITM2B, ADH1B,
PPARD, TLE2, PDLIM1, CD163, ACADS, PLP1, EPB41L2, FPR2, BLCAP, CHD5, DNASE1L3, ANXA6, CREB3L2, MEF2C, PTGER4, CTSO, FCGR3B, LAMP1, ACOT13, EGR1, RSU1, IL10RA, EPHX1, NFE2L2, RAP1GAP,
RARRES1, SVIL, MEOX2, DPYD, NFKBIE, RNASE6, LGALS1, HSPA2, GGT5, EPHA2, ACHE, CDC42, SLC30A1, HLA-DRB1, CD300A, CALD1, LPL, DST, PAMR1, NT5E, FOLR2, MOXD1, TBC1D9, RNH1, TAP1,
CLIC1, CD33, MICOS10-NBL1, CREBL2, STAT1, PDE8A, PTPN6, IFIT3, CTSA, SYNJ2, RAB4B, ARID5B, LGALS3, DOCK3, LCP2, LAMP2, APLP2, IL27RA, AKR1C1, VDR, F3, MYO1D, SOD2, ANXA11, MGLL,
DENND3, SGK1, RAB32, S100A11, RIPK2, CD59, BHLHE40, ECM1, GLRB, PLPPR4, FAIM2, DDIT3, SDC3, SCN1B, PLXND1, FMNL1, RNF19B, IFITM3, AKR1C2, GSAP, INSIG1, HNMT, FLII, BAIAP3, ANXA7,
OAT, DNAJC16, NSF, PPP2R5A, ARSA, EMP1, ARHGDIB, MAFF, LTBR, LSP1, MAF, RRAS, STAT6, SLC7A7, LAIR1, ATP1B1, EFR3A, WDR1, CEBPD, HEG1, STARD13, SPARCL1, TWF2, PJA2, RFK,
NPTN, CD48, HTRA1, IGF2R, RNF6, GADD45B, CDHR1, PLS3, PEA15, COPS7A, NEDD4, CIB1, ALDOC, CCL3L1, TLR2, ATP6AP2, HLA-DRB3, MT2A, ZYX, PYHIN1, MBNL1, SNX3, CTSL, PLPP1, PDGFRB,
IER3, SERPINB8, CCDC69, FCGRT, ATF3, LYST, LAMA4, ST6GALNAC2, IRF8, DGKA, S100A4, MAPK3, ALDH1A3, STAB1, APOE, SERPINB1, DAB2, TBXA2R, STON1-GTF2A1L, HERPUD1, LCP1, HLA-DMA, ARHGEF6, HLA-DRA, ITPKB,
CFLAR, MAL, ALOX15B, PLIN3, TOM1L1, CDC42EP1, RAB31, S100A13, LY96, TIMP4, SYNPO, LILRA4, PYGL, LST1, AKR1C3, SIPA1L1, WARS1, RAB11FIP5, CEBPA, CITED2, GEM, RPS6KA2, DUSP14, OAS2, SERINC1,
MAP3K5, PARP4, NDEL1, TNFSF10, CYRIA, SYNE1, RAC2, BTBD8, NEBL, S100B, PLAAT3, DEPP1, NAV3, PSAP, MGP, HCK, RGS2, IRAK3, LAIR2, IL13RA2, ENDOD1, TMEM109, ADGRG6, CD53, NGF,
STON1, RFTN1, APP, CD83, IRF1, CD9, RHOQ, EGFR, CTBS, CSF1R, SERPINI1, GRN, IFI27, SDCBP, LILRA1, WWTR1, TACC1, FUT4, NDRG1, TNFRSF1B, ATXN1, GUCY1B1, LAPTM5, UBA7, PRKACB,
MICB, RALB, RELN, CSF2RB, PSMB9, LRRFIP1, KLF5, AP3B1, CXCL1, THEMIS2, ATG4A, VAT1, RABAC1, HSPA12A, IFITM1, LGALS9, IDH3A, CHST3, XAF1, RUNX3, ABCA8, PDGFA, CD69, CDH18, REEP5,
SLC16A4, SREBF1, THBD, TM4SF1, SCP2, DNAJB2, GSTA5, MVP, GSTA2, CXCL3, ACVR1, ACP2, GPNMB, PLEC, AHNAK, ERBB3, LPCAT4, ZBTB16, NMI, LAMP3, SERPINA3, C1R, MARCHF2, NR4A2, ALOX5,
MAP4, KIAA0513, TMEM59, MT1X, SLC31A2, CPVL, TMSB4X, ST3GAL4, SOX13, PPP2R5B, SERPINE1, DUSP3, APOD, MYO10, ETV6, CEBPB, ITGB1, STIM1, P4HA2, SPTBN1, TGM2, CCL18, ISLR, CPNE6, RAMP3,
ZCCHC24, IFIT1, CLU, PTPN18, DYNC1I1, ANXA5, B3GALT4, GSTA1, MAMLD1, PLSCR1, DHRS3, F13A1, CCND3, ATP1A1, SYNGR3, SUSD6, HCLS1, ANXA2, ITK, AOAH, AKR1C4, TNS2, JCAD, AFF1, PTN,
NR3C1, PRSS23, BST2, ATP9B, MATN2, FAM114A1, EML2, COX7A1, MAP1A, IL6ST, CHI3L1, AUH, HLA-DRB5, ARID5A, SELPLG, TNFAIP3, SAT1, CX3CR1, PRDX1, SELL, PLCG2, LILRA3, TEK, UBC, ISCU,
OLFML2A, TYROBP, AXL, IL1B, PLEK, UST, DUSP6, CCL2, RGL1, IFI44, MKNK1, CASP1, CAPNS1, LGALS9B, ZFP36L1, NFE2L1, CYBB, PDE4D, ACADVL, CCSER2, CAPN3, BTK, CDH19, PPFIBP2, BMP4,
EFHD1, PDGFB, ALDH1A1, DOCK2, SCG2, PIK3IP1, MINK1, FCGR2C, HLA-DQA2, GRB10, ITPR1, TSPYL2, LILRA2, CTSV, TRIM38, S100A10, IFI35, FSTL3, IFITM2, APOC1, PTPRH, MYL9, IKZF1, PCSK1, CLSTN1,
GDF15, SYNGR2, GBE1, BCAR3, SVEP1, SIGLEC6, RHOC, PIAS3, CPE, VAMP3, PENK, PRCP, POLD4, TEP1, MACF1, USP12, THY1, RSAD2, IL7R, SDC4, TLN1, SECTM1, EFEMP2, DAP, RNASE4,
CD164, MAN2B2, ARL6IP5, LILRB5, SP100, ME1, MFN2, CAP1, CCL3L3, PITPNM1, TGOLN2, SQSTM1, EFCAB14, GSN, TTC1, TBC1D9B, ADAMDEC1, TNFSF12, CD52, PLP2, DMTN, FBLN5, SLC12A4, GABRE, IL2RG,
MFGE8, TAPBP, TRIM21, TMEM47, FMOD, MSN, CST3, OSMR, ADAMTSL3, CFI, IL4R, PON2, ID3, CCL3, HLA-DQA1, VSIG4, AVIL, TMEM184B, LMNA, IQGAP1, FOLR3, MSL1, ADAM15, TGFB1I1, LAMB2,
MYH9, EGR3, FADS3, IFIT2, ADH1A, FCER1G, MYLK, LILRB1, DOCK9, PLEKHO2, AMIGO2, CACNB2, IL13RA1, ZC3HAV1, AEBP1, MTMR11, TRADD, LRPAP1, MERTK, SV2B, ACAA1, ZNF365, FGF1, TFPI, PLXNC1,
ADGRF5, ANKRD6, LUM, SDHD, PTPRC, IGFBP7, IGFBP4, ARL1, PIM2, GUCA1A, FCGR2A, TRAF1, SNCG, SLCO2B1, NR4A3, SLC2A14, NAAA, PROCR, IL18, LYZ, TMED9, CD44, TNFRSF14, PDE8B, RHOG,
CYB5R3, BTG2, KLHL21, STARD8, KIF13B, SERPING1, INPP1, LILRA6, GYG1, SYPL1, IL1RAP, MSC, ITPR3, EPB41L3, GPM6B, STX4, MX1, TM2D1, IL1R2, AKAP13, PLCB2, DUSP1, SV2C, STOM, VSTM4,
LY86, FILIP1L, PLK2, YBX3, HLA-DMB, SLC46A3, FXYD1, ITGA3, DYNLT3, GABARAPL1, GNG12, AMPD2, CDKN1A, ITGA7, ZFP36, SH3BGR, IRF5, ID1, CD37, PARM1, PTK2B, FKBP9, PSMB8, VCAM1, LPIN2,
TAGLN2, SELENOP, PTPRZ1, PTGIR, MX2, PROS1, FGR, BST1, GAS7, VASP, SRPRA, ADAM23, IFI44L, BDKRB2, P2RY14, CALCOCO2, ADCYAP1, SKAP2, PTGS1, PLEKHM2, APOL2, CORO2B, ARAP1, TOM1, MAP1LC3B,
CCN1, IRF9, RGS19, GPX3, ITGB2, CASP8, VAMP5, GPRC5B, NEU1, EDEM1, GNAI2, FUCA1, ACVRL1, RENBP, TGFBR2, RNASE1, LGMN, RELB, SPRY1, FPR3, RCAN2, CREM, RGS16, GABARAPL3, KLF6,
MGAT1, BEAN1, TIMP3, SIPA1, GADD45A, VWA5A, PDE1A, SERPINB2, PPP1R15A, GSTA3, BCL6, NUCB1, PXDC1, ITSN2, NR2F2, PAM, ATP6V1C1, DAAM2, LEF1, SP110, ARHGEF15, LRP10, APOL1, SH3BGRL, BLNK,
FGFR1, C1QB, FOS, NGFR, COL14A1, CLSTN3

Study: PMC3766266
